Set: Lentigo maligna melanoma
Species: Homo sapiens
Database: Enrichr library Rare Diseases GeneRIF ARCHS4 Predictions
Set type: genes associated with a disease
Resource: https://www.ncbi.nlm.nih.gov/gene/about-generif

Genes (200):
ABCC1, ABCD1, ABTB2, ACOD1, ACSL4, ACTR3, ADAM9, ADM, ADORA2A, AHRR, AMPD3, ANO6, ANXA5, ARCN1, ARHGAP10, ARHGAP31, ARHGEF11, ATP13A3, B4GALT5, CALU, CCL2, CCR5, CCRL2, CD109, CD163,
CD40, CD44, CD63, CD68, CDK2, CDKN1A, CLCF1, CLIC4, CLTC, COPG1, CREG1, CRTAP, CSF3, CTNNA1, CTNNB1, CTSA, CTSB, CTSD, CTSK, CTSL, CTSZ, CXCL3, CXCL8, CYFIP1, CYP1B1,
CYP27B1, DAB2, DCT, DENND5A, DHX58, DRAM1, DSE, DUSP5, ECM1, EHD1, EHD4, EMILIN2, EMP1, ENG, EPG5, EPOP, ETF1, ETV3, EVC, EXT2, FAM91A1, FN1, FNDC3B, FNIP2, FOSL2,
FRMD6, FTH1, FTL, GBA1, GM2A, GNG12, GNS, GPNMB, GPR137B, GPR84, GRN, HDLBP, HEXB, HIF1A, ICAM1, IER3, IGF2R, IL10, IL1B, IL1RN, IL27, IL6, IPO7, IRAK2, ISY1-RAB43,
ITGB1, ITGB5, ITPRIPL2, KIRREL1, KMO, LACTB, LAMC1, LAMP1, LAP3, LHFPL2, LILRB4, LMNA, LRRC59, MAFG, MAN2B1, MAPKAPK2, METRNL, MFSD12, MGAT1, MMP14, MMP19, MSC, MYO1E, MYOF, NAA50,
NBN, NEURL3, NFE2L2, NFKB1, NFKB2, NIBAN2, NINJ1, NIPAL4, NOTCH2, NPC1, OASL, OSGIN1, PALM2AKAP2, PDCD1LG2, PFKFB3, PI4K2A, PI4K2B, PLAUR, PLOD3, PMEL, PPARD, PSAP, PTPN1, PTX3, PXDC1,
RAB7B, RGL1, RIPK1, RNF19B, SEC61A1, SERPINB2, SH3PXD2B, SLAMF7, SLC15A3, SLC16A6, SLC2A6, SLC38A2, SLC39A7, SNX9, SOCS3, SOD2, SPHK1, SPSB1, SQOR, SQSTM1, SRC, SRXN1, TEKTIP1, TGFBI, TICAM1,
TIMP2, TNF, TNFAIP2, TNIP1, TNS3, TOM1, TPM4, TRAF1, TRAM1, TRAM2, TRIM25, TRIP10, TRIP12, TSPAN4, TWF1, TXNRD1, TYR, UBE2Z, USP12, VIM, WDR1, ZC3H12A, ZDHHC5, ZFYVE26, ZNFX1
